synaptic transmission involved in micturition
Homo sapiens, Gene Ontology annotations

The process of communication from a neuron to a smooth muscle in the bladder that contributes to the expulsion of urine from the body.

Identifier: GO:0060084
Parent terms: is a neuromuscular synaptic transmission; part of micturition
Aspect: biological process
Evidence codes: IBA biological aspect of ancestor; IMP mutant phenotype; ISS sequence or structural similarity

Genes annotated directly (4):
- CHRNA3 (cholinergic receptor nicotinic alpha 3 subunit): involved in, IMP PMID:11450844; ISS
- CHRNA7 (cholinergic receptor nicotinic alpha 7 subunit): involved in, ISS
- CHRNB2 (cholinergic receptor nicotinic beta 2 subunit): involved in, ISS
- CHRNB4 (cholinergic receptor nicotinic beta 4 subunit): involved in, IMP PMID:11450844; ISS; IBA
